Organism: Homo sapiens
Source: Enrichr library DisGeNET
Set type: genes associated with a disease
Resource: https://www.disgenet.org

Genes (38):
- MT-CYB (mitochondrially encoded cytochrome b)
- TULP1 (TUB like protein 1)
- SOD2 (superoxide dismutase 2)
- NDUFA13 (NADH:ubiquinone oxidoreductase subunit A13)
- REEP1 (receptor accessory protein 1)
- MTR (5-methyltetrahydrofolate-homocysteine methyltransferase)
- ACO2 (aconitase 2)
- MT-ATP6 (mitochondrially encoded ATP synthase 6)
- MT-ND4 (mitochondrially encoded NADH dehydrogenase 4)
- MYOC (myocilin)
- MT-ND6 (mitochondrially encoded NADH dehydrogenase 6)
- EDN1 (endothelin 1)
- MT-ND1 (mitochondrially encoded NADH dehydrogenase 1)
- MT-ND4L (mitochondrially encoded NADH 4L dehydrogenase)
- MT-ND5 (mitochondrially encoded NADH dehydrogenase 5)
- NDUFA1 (NADH:ubiquinone oxidoreductase subunit A1)
- AKR1B1 (aldo-keto reductase family 1 member B)
- TXN2 (thioredoxin 2)
- NOS2 (nitric oxide synthase 2)
- TSFM (Ts translation elongation factor, mitochondrial)
- CISD2 (CDGSH iron sulfur domain 2)
- AGXT (alanine--glyoxylate aminotransferase)
- PRPS1 (phosphoribosyl pyrophosphate synthetase 1)
- SH3BP2 (SH3 domain binding protein 2)
- OLA1 (Obg like ATPase 1)
- APOE (apolipoprotein E)
- RAG1 (recombination activating 1)
- MT-CO3 (mitochondrially encoded cytochrome c oxidase III)
- GSTK1 (glutathione S-transferase kappa 1)
- MFN2 (mitofusin 2)
- TSHR (thyroid stimulating hormone receptor)
- MAPK8 (mitogen-activated protein kinase 8)
- RTN4IP1 (reticulon 4 interacting protein 1)
- MAS1 (MAS1 proto-oncogene, G protein-coupled receptor)
- SLCO6A1 (solute carrier organic anion transporter family member 6A1)
- MT-ND2 (mitochondrially encoded NADH dehydrogenase 2)
- NANOS2 (nanos C2HC-type zinc finger 2)
- OPA1 (OPA1 mitochondrial dynamin like GTPase)

Gene set: Optic Neuropathy
